Compound: WAY-333289
Species: Homo sapiens
Database: Probes & Drugs

Targets (6):
- GABRA1 (gamma-aminobutyric acid type A receptor subunit alpha1): biochemical pActivity 7.05
- GABRA2 (gamma-aminobutyric acid type A receptor subunit alpha2): biochemical pActivity 7.05
- GABRA3 (gamma-aminobutyric acid type A receptor subunit alpha3): biochemical pActivity 7.05
- GABRA4 (gamma-aminobutyric acid type A receptor subunit alpha4): biochemical pActivity 7.05
- GABRB1 (gamma-aminobutyric acid type A receptor subunit beta1): biochemical pActivity 7.05
- GABRG2 (gamma-aminobutyric acid type A receptor subunit gamma2): biochemical pActivity 7.05
